Organism: Xenopus laevis
Source: Gene Ontology annotations
Aspect: molecular function
Evidence codes: IEA electronic annotation

Genes annotated directly (1):
- alg2.L (ALG2, alpha-1,3/1,6-mannosyltransferase L homeolog): enables, IEA

GO term: GDP-Man:Man(2)GlcNAc(2)-PP-Dol alpha-1,6-mannosyltransferase activity
Catalysis of the reaction: an alpha-D-Man-(1->3)-beta-D-Man-(1->4)-beta-D-GlcNAc-(1->4)-alpha-D-GlcNAc-diphospho-di-trans,poly-cis-dolichol + GDP-alpha-D-mannose = an alpha-D-Man-(1->3)-[alpha-D-Man-(1->6)]-beta-D-Man-(1->4)-beta-D-GlcNAc-(1->4)-alpha-D-GlcNAc-diphospho-di-trans,poly-cis-dolichol + GDP + H+.
Identifier: GO:0102704
Parent terms: is a alpha-1,6-mannosyltransferase activity; is a GlcNAc(2)-PP-Dol mannosyltransferase activity
